Structure: dorsal nerve cord
Species: Caenorhabditis elegans
Database: WormBase anatomy annotations
Description: a bundle of nerve processes that runs along the dorsal mid-line of the animal.
Identifier: WBbt:0006750
Parent terms: is a Anatomy; part of somatic nervous system

Genes expressed here (158):
- aakg-4: WBPaper00044832
- acs-4 (long-chain-fatty-acid--CoA ligase): WBPaper00046981
- ags-3: WBPaper00040078 | enriched, WBPaper00029359
- aipr-1: WBPaper00053330
- aldo-1: WBPaper00006525; WBPaper00038444 | enriched, WBPaper00029359
- amph-1: uncertain, WBPaper00035466
- apl-1: WBPaper00046969
- ari-1.1: WBPaper00027075
- arr-1: WBPaper00025173
- arrd-17: WBPaper00040739
- asna-1: WBPaper00002318
- atx-2: WBPaper00004612
- atx-3: WBPaper00029047
- avr-14: WBPaper00047129
- avr-15: partial, WBPaper00002920
- bir-1: WBPaper00005345
- blmp-1: WBPaper00037946
- C46E10.8: WBPaper00029055; WBPaper00035549
- cah-4: WBPaper00035094
- cbpl-1: WBPaper00006525; WBPaper00038444
- ceh-38: WBPaper00003098
- cle-1 (Collagen alpha-1(XVIII) chain;Endostatin domain-containing protein;Fibronectin type-III domain-containing protein): WBPaper00004615
- clh-2: WBPaper00003797; WBPaper00004423
- clp-1: WBPaper00040962 | enriched, WBPaper00029359
- clp-4: WBPaper00040962
- cnb-1: WBPaper00005483
- cnx-1: WBPaper00026928
- crb-3: WBPaper00046449
- csnk-1: WBPaper00065304
- daf-4: WBPaper00002915
- dbl-1: WBPaper00003401
- drn-1: WBPaper00041405
- dyb-1: WBPaper00040459
- dyn-1: WBPaper00003275 | enriched, WBPaper00029359
- egl-20: WBPaper00054967
- ehs-1: WBPaper00004812
- eor-1: WBPaper00037946
- exoc-7 (Exocyst complex component 7): WBPaper00040841
- F16B4.4: uncertain, WBPaper00036040
- F37H8.5: WBPaper00006525; WBPaper00038444
- fkb-6: WBPaper00030836
- fkh-9: WBPaper00005730
- flp-3: WBPaper00041154
- fmi-1: WBPaper00040906
- frm-3: WBPaper00048837
- gck-3: uncertain, WBPaper00030813
- gei-8: WBPaper00042128
- gid-8: WBPaper00006525; WBPaper00038444 | enriched, WBPaper00029359
- glb-11: WBPaper00032254
- glb-3: WBPaper00064843
- glb-33: WBPaper00046434
- gly-2: WBPaper00005377
- gop-1: WBPaper00051130
- hex-1: WBPaper00006525; WBPaper00030867 | enriched, WBPaper00029359
- hid-1: WBPaper00037804
- hlh-11: WBPaper00035331
- hst-2: WBPaper00024916
- ifb-1: WBPaper00006137
- ins-17: WBPaper00045974
- ins-3: WBPaper00004623
- itsn-1: WBPaper00031112
- kcnl-2: WBPaper00044193
- klc-2 (Kinesin light chain): partial, WBPaper00024617
- klp-11: WBPaper00003466
- klp-20: WBPaper00006525; WBPaper00065085
- klp-4: WBPaper00041360
- let-23: WBPaper00060988
- lev-1: WBPaper00027089
- lev-9: WBPaper00035247
- lin-10 (Protein lin-10): WBPaper00003566; WBPaper00060988
- lin-2: WBPaper00060988
- lin-7: WBPaper00060988
- lis-1: WBPaper00004895
- madd-4: WBPaper00040335; WBPaper00045348; WBPaper00065118
- mbl-1: uncertain, WBPaper00032367
- mdl-1 (Mad-like protein 1): WBPaper00029055; WBPaper00037946
- mig-15: WBPaper00005218
- mir-34: WBPaper00050488
- mir-80: WBPaper00044166
- mir-86: WBPaper00036050
- mir-87: WBPaper00036050
- nab-1: WBPaper00028874
- nape-1: WBPaper00046049
- nape-2: WBPaper00046049
- nck-1: WBPaper00006525; WBPaper00038275 | enriched, WBPaper00029359
- ncx-3: WBPaper00043925
- ncx-4: WBPaper00043925
- nhr-40: WBPaper00028428
- nhr-43: WBPaper00027683; WBPaper00029055
- nhr-80: WBPaper00038251
- nlp-21: WBPaper00041154
- nmgp-1: WBPaper00062210
- nnt-1: WBPaper00005552 | enriched, WBPaper00029359
- nra-4: WBPaper00006525; WBPaper00034730 | enriched, WBPaper00029359
- odr-2: WBPaper00027089
- oig-4: WBPaper00038066
- pad-2: WBPaper00024260
- pcm-1: WBPaper00032321
- ppk-3 (1-phosphatidylinositol-3-phosphate 5-kinase): partial, WBPaper00027709
- prps-1: WBPaper00056826
- pxn-1: WBPaper00046086
- rab-10: WBPaper00027018
- rad-23: WBPaper00048699
- rbf-1 (Rabphilin-1): WBPaper00004976
- rcan-1: WBPaper00005829
- rib-1: WBPaper00050624
- ric-4: WBPaper00006136
- rig-3 (Neuronal immunoglobulin domain-containing protein rig-3): WBPaper00039868
- rimb-1 (Variant SH3 domain protein): WBPaper00057348
- riok-1: WBPaper00045385
- rsbp-1: WBPaper00035489; WBPaper00038444
- rskd-1: WBPaper00005281
- sad-1: WBPaper00004523 | enriched, WBPaper00029359
- sams-1: WBPaper00038215
- sax-7: WBPaper00044291
- sdn-1: WBPaper00024413; WBPaper00051317
- seb-3: WBPaper00041356
- sec-6: WBPaper00040841
- sel-2 (Putative neurobeachin homolog): uncertain, WBPaper00005281
- shn-1: WBPaper00006456
- skp-1: WBPaper00005345
- slo-1: WBPaper00040459
- smp-1: WBPaper00025240
- snb-1: WBPaper00006525; WBPaper00003641 | enriched, WBPaper00029359
- sng-1: WBPaper00004838
- snt-1: WBPaper00001750
- snt-3: WBPaper00061027
- sod-1: WBPaper00050982
- sptf-3: WBPaper00027683; WBPaper00029055
- syd-2: WBPaper00025084
- T10B11.6: WBPaper00006525; WBPaper00038444
- tba-1 (Tubulin alpha chain): WBPaper00002176
- trxr-2: WBPaper00041336
- ubc-25: WBPaper00005882
- uggt-1: WBPaper00040397; WBPaper00060116 | enriched, WBPaper00029359
- unc-1: WBPaper00004649
- unc-10: WBPaper00004891 | enriched, WBPaper00029359
- unc-104: WBPaper00006525; WBPaper00004704; WBPaper00049242 | enriched, WBPaper00029359
- unc-11: WBPaper00003600
- unc-115: WBPaper00004523
- unc-116: WBPaper00006525 | partial, WBPaper00024617
- unc-119: WBPaper00002306 | enriched, WBPaper00029359
- unc-17: WBPaper00001770
- unc-26: WBPaper00006525; WBPaper00031343 | enriched, WBPaper00029359
- unc-29: WBPaper00024414
- unc-31 (Calcium-dependent secretion activator): WBPaper00064629
- unc-32: WBPaper00004601
- unc-38: WBPaper00027089; WBPaper00027091
- unc-41: WBPaper00041308 | enriched, WBPaper00029359
- unc-43: WBPaper00003765 | enriched, WBPaper00029359
- unc-49: WBPaper00005798
- unc-5: WBPaper00005582
- unc-64: WBPaper00003101
- unc-69: WBPaper00027646
- unc-76: WBPaper00002751
- unc-9: partial, WBPaper00027055
- vab-2: WBPaper00003843
- ztf-8: WBPaper00027683; WBPaper00029055

Genes expressed here: WBPaper00006525 | enriched, WBPaper00029359 (26):
- abts-1 (Anion exchange protein)
- arf-1 (ADP-ribosylation factor 1-like 2)
- ceh-48 (One cut domain family member)
- cnnm-3 (Metal transporter cnnm-3)
- dgk-4 (Diacylglycerol kinase)
- eat-17 (Rab GTPase-activating protein eat-17)
- egl-3 (Neuroendocrine convertase 2)
- hrg-13 (Heme Responsive Gene)
- let-92 (Serine/threonine-protein phosphatase 2A catalytic subunit)
- miz-1 (SP-RING-type domain-containing protein;Zmiz1 N-terminal tetratricopeptide repeat domain-containing protein)
- ntl-2.1 (NOT2/NOT3/NOT5 C-terminal domain-containing protein)
- pld-1 (Phospholipase)
- ppk-1 (PIPK domain-containing protein)
- ppk-2 (1-phosphatidylinositol-5-phosphate 4-kinase)
- rpy-1 (43 kDa receptor-associated protein of the synapse homolog)
- rund-1 (RUN domain-containing protein)
- slo-2 (RCK N-terminal domain-containing protein)
- snt-4 (C2 domain-containing protein)
- stdh-1 (Putative steroid dehydrogenase 1)
- T22D1.3 (CBS domain-containing protein;Inosine-5'-monophosphate dehydrogenase)
- tsg-101 (Tumor susceptibility gene 101 protein)
- ttyh-1 (Protein tweety homolog 1)
- unc-57 (Endophilin-A homolog)
- vdac-1 (putative voltage-dependent anion-selective channel)
- vha-16 (V-type proton ATPase subunit)
- xnp-1 (Transcriptional regulator ATRX homolog)

Genes expressed here: WBPaper00006525 (29):
acs-19, F08G12.1, F26A1.7, F33H2.3, glb-18, gpa-7, ife-4, M03E7.1, mec-5, mstr-1, nspd-9, nssp-7, nte-1, pes-7, prel-1, rab-1, slc-25A37, smo-1, soap-1, spg-20, srab-14, sym-4, T04B8.5, tli-1, twk-46,
unc-13, vps-37, wdr-23, ZK287.1

Genes expressed here: WBPaper00029055 (67):
ceh-81, lsy-2, hmbx-1, ceh-85, ceh-62, ceh-41, mex-5, nob-1, php-3, vab-7, ceh-14, mls-2, tlp-1, Y116A8C.20, mab-5, ceh-57, ceh-18, mep-1, ztf-25, atg-4.1, vab-3, ceh-13, efl-2, ceh-9, ceh-17,
ceh-37, nhr-213, ceh-90, dve-1, ccch-3, lim-7, ceh-43, cey-3, nfya-1, nhr-123, lsy-27, irx-1, ztf-22, npax-3, nhr-56, sprp-4, ceh-10, daf-19, ceh-20, ceh-91, znf-782, egl-5, ceh-74, dmd-9, ccch-2,
ceh-5, nhr-187, ceh-44, fkh-2, F58G1.2, pop-1, srx-41, ceh-49, die-1, ceh-79, hmg-5, oma-2, dct-13, T27A8.2, hmg-4, ceh-58, ceh-75

Genes expressed here: WBPaper00029055 | enriched, WBPaper00029359 (8):
- alr-1 (Homeobox ARX homolog alr-1)
- lim-4 (LIM/homeobox protein lim-4)
- lin-11 (Protein lin-11)
- lin-39 (Homeobox protein lin-39)
- R07G3.8 (CYRIA/CYRIB Rac1 binding domain-containing protein)
- sta-1 (Signal transducer and activator of transcription 1)
- W05H12.1 (Activin_recp domain-containing protein)
- zag-1 (Zinc finger E-box-binding homeobox protein zag-1)

Genes expressed here: enriched, WBPaper00029359 (332):
tre-2, tiar-1, bbs-2, clic-1, lim-8, got-1.2, stn-1, nath-10, F35A5.8, unc-54, atp-1, nex-2, tceb-3, vig-1, mtr-4, let-756, gpc-1, atn-1, trmt-10C.2, grd-14, eif-3.E, amt-3, C03A3.2, F13B12.1, best-24,
cdf-1, mrpl-40, vha-13, K10B3.1, pat-3, rgl-1, epn-1, plc-1, dis-3, rpt-3, rps-23, gana-1, dnj-7, lron-14, Y73F4A.2, Y73E7A.3, pat-12, par-1, lin-1, C50D2.2, uig-1, fhod-1, gpx-5, C08B6.8, frm-4,
mrp-5, F10E7.5, zipt-7.1, sup-12, nas-25, maea-1, tpa-1, sod-3, R11F4.1, bris-1, hsp-110, nhr-219, F20D6.11, zipt-17, metl-1, qua-1, alh-6, isp-1, Y54G2A.18, sfxn-1.5, tmed-10, Y32H12A.1, dlat-1, Y69A2AR.18, nhr-183,
sqst-1, rer-1, mask-1, idha-1, atp-2, rab-6.2, vps-45, nrd-1, mig-38, ifc-2, F46H5.4, btbd-10, ttm-5, kel-3, hel-1, clp-9, acdh-11, sma-2, eif-3.H, dyla-1, asm-1, Y54G11A.7, Y82E9BR.3, C05D11.5, ost-1,
tdo-2, ngp-1, nhl-1, egli-1, dnj-11, T04A6.1, unc-33, phy-2, sdha-1, cerk-1, nhr-41, W08F4.3, rpl-38, mthf-1, lgc-37, casy-1, twk-6, kars-1, exp-2, mce-1, gid-1, F35D11.3, col-129, hmg-1.2, acr-15,
gpa-10, serp-1.1, K09A9.6, ZK792.4, lgc-34, T12A2.3, frl-1, cpna-2, mrps-17, vha-12, gck-2, rhr-1, vha-15, C17H11.6, rpl-32, rpl-17, cul-3, rsp-8, rpl-23, dyf-11, gpd-2, pkn-1, hlh-1, nhr-47, phac-1,
vit-6, Y59C2A.2, nhr-226, erp-44.1, rpl-19, lrp-2, unc-53, cyn-7, mgrn-1, ptr-19, tent-5, pkc-2, xbx-1, T09B4.8, gspd-1, nucb-1, folt-1, sre-6, unc-89, ceh-33, larp-1, grd-10, pcca-1, Y43F4A.1, enol-1,
dsh-1, fbl-1, rnf-145, ddr-2, copa-1, epc-1, vps-13A, mtss-1, T04B2.3, rpl-18A, unc-52, T09F3.2, mec-4, nol-6, B0280.7, cct-2, gdh-1, mksr-1, ift-20, bec-1, bltp-2, acl-8, let-721, erd-2.1, rbm-39,
tns-1, gfat-1, mdt-8, dct-6, haly-1, cwc-15, kin-18, trhr-1, C50D2.7, mboa-1, sti-1, srlf-1, osm-1, tag-243, myo-5, nekl-3, mrpl-16, C27D8.4, mtl-1, adk-1, F19B6.1, unc-101, R53.4, ceh-23, tig-2,
tbc-11, rpm-1, unc-78, ptb-1, rbm-28, sir-2.2, cfim-1, hmg-11, Y32H12A.8, tax-6, tsn-1, gsp-2, unc-98, ife-2, sft-4, rgef-1, nhr-63, anp-1, F52D10.2, atf-6, kdin-1, crim-1, Y75B7AR.1, ndua-5, mvk-1,
rtfo-1, pmp-5, pccb-1, cdh-4, eif-3.B, tsp-8, sec-61.G, R07E5.7, T22C1.6, C32F10.8, csn-5, F09E5.3, unc-94, tin-44, yop-1, let-2, W01A11.1, F09G2.8, abt-4, alg-1, scav-3, K04F10.2, copb-1, paqr-2, kin-19,
mkk-4, flwr-1, srh-11, bet-1, pptr-2, ldb-1, idhb-1, pgm-1, grd-13, haf-7, ptl-1, rap-2, adss-1, anmt-1, mlp-1, ajm-1, add-1, Y47G6A.7, let-19, eif-3.L, ida-1, cmk-1, myo-2, pat-10, pak-2,
idpp-12, ccch-1, bcat-1, ipp-5, cbp-1, mrpl-20, tre-3, F11F1.1, nhr-58, pqbp-1.1, agr-1, usp-39, fubl-1, pdhb-1, semo-1, sams-3, atg-16.1, rpsa-1, F07B7.13, hpo-11, ccdc-149, glna-2, pgp-2, pdfr-1, ketn-1,
lip-1, snr-5, atg-18, cap-1, nstp-4, siah-1, tbc-10
